Organism: Caenorhabditis elegans
Source: Gene Ontology annotations
Aspect: molecular function
Evidence codes: IBA biological aspect of ancestor; IEA electronic annotation; IMP mutant phenotype; ISS sequence or structural similarity

Genes annotated directly (1):
- tbh-1 (Tyramine beta-hydroxylase): enables, IMP PMID:15848803; ISS; IBA; IEA

GO term: tyramine-beta hydroxylase activity
Catalysis of the reaction: tyramine + L-ascorbate + O2 = (R)-octopamine + L-dehydroascorbate + H2O.
Identifier: GO:0004836
Parent terms: is a oxidoreductase activity, acting on paired donors, with incorporation or reduction of molecular oxygen, reduced ascorbate as one donor, and incorporation of one atom of oxygen
